# SNU449

Organism: Homo sapiens
Source: Harmonizome dataset DepMap CRISPR Gene Dependency
Set type: cell line
Association: gene-cell line associations by sensitivity of cell line to gene knockdown
Measurement: relative cell proliferation

Genes (440):
NPTX1, IMPACT, MORC4, LIX1, TTC13, RBM44, STRN3, OR2T10, FNBP1L, ZSWIM6, KIF26B, SRGAP3, CERT1, RIN3, SEMA3A, KIAA1549, TRIP4, PRAMEF11, COL6A6, HKDC1, JAKMIP3, OR8B4, SPAST, LZTS2, AKAP4,
ADGRL3, AHSP, PRNP, SLC22A6, HS3ST2, ANKRD46, DNAH6, MYOM1, NAGA, MAP3K19, NDST3, FAM20C, PRSS58, TRIM6, SIKE1, TSPAN33, PFKM, TBC1D16, ZNF750, CYP2D6, CSF2, HABP2, CRTAP, PLK2, MYH4,
FBXO32, SLFN11, PCDHB7, ZNF777, SRXN1, LARP4B, IGFL2, GLB1L, SERPINA12, BPHL, TEX47, CPNE3, PARP10, AGTR1, TMEM200A, PHYHD1, MTHFSD, RCAN2, NSG1, MLH3, ALDH3A2, RNF25, TAS2R14, SPA17, ISM1,
CSK, DENND1A, GSC, CLPS, DYDC2, NT5C3A, ARMH2, PPP1CC, STRN4, CCN5, ARID1B, CPXM2, VSX1, TLX3, SLC2A5, L3MBTL1, RGS7BP, HEXD, FICD, ATP7A, HIGD1B, RAB2A, EGLN2, SPTAN1, FGB,
PFKFB1, KRT1, SPTLC2, DCLRE1C, RIC8A, PID1, HIPK3, GLYATL3, MSMB, CCDC177, LRCH3, WTIP, NTF4, VMO1, OR1A1, BBS1, NHSL3, STYXL1, RASSF5, FLVCR2, OR10Q1, ARF3, GIPR, UGT8, ZNF44,
BEND3, EMID1, PIK3CB, PHETA2, C2orf80, PIWIL3, OR2C1, RECQL, ZNF708, MAP3K3, MTMR7, ANK3, NKD2, ZNF239, OLAH, TMED4, FXYD2, IFITM5, RPL10L, B3GALT4, WNT1, CPD, EAF2, GPD1, PITHD1,
ASCC2, TMEM14A, ZMYND11, STK35, CD1A, COG5, SUMO1, ANKRD45, CPVL, GRIN3B, SGCE, OR5T3, PRDM9, DEFB119, SOX15, LIPM, PPL, PCDHGA7, PCDHA6, UBE3D, NANOS3, MSLN, SOX5, PIGT, SCGB2A2,
OR11L1, FBXO21, PTH2, DHX34, CLPSL1, PRDM5, SLC32A1, CCL14, SPINK2, KIAA0319, SLC7A8, RDH13, MGA, H2BC26, PIK3R2, TMA7, SLAMF6, RERGL, FAM110A, RNF208, NGEF, CKMT2, SLPI, FOXC2, GNB1,
TTC21B, H1-8, C16orf46, RPS6KB1, STUB1, GCHFR, CROCC, SLC28A1, ABCC3, ZNF558, MT1HL1, NYNRIN, OR4C6, MACC1, TAS2R60, TNKS2, C1QL4, SLC25A20, LRRC49, C8orf82, CERCAM, HNF1B, XKR8, FCRL4, RAPGEF1,
NETO1, PIRT, TP53BP2, USP4, LRRTM3, BMPR1A, KIFC2, MMP24, CCDC125, PTPRD, YIPF2, ARMCX6, AGXT2, LILRA4, ARRDC1, ENTPD2, CMYA5, SLC16A12, GRM1, EIF4E2, IL11, BPIFA1, KANK4, PRKG1, ASB9,
EVI5, OR51V1, FBXW12, RAB33A, ZC2HC1C, DOP1B, PLPPR5, NPHP4, ZNF283, NWD1, OR6C6, TAS2R46, PAPOLA, C11orf65, PEAK1, EVX2, OR13G1, LCN10, SVIL, ODAD2, CDC25B, RGS17, TDRD5, PARD6B, MS4A7,
EFCAB9, DRC11, ZNF227, RSPO2, ZFYVE27, GPIHBP1, CSRP2, TMEM127, FGF7, ZSCAN10, BANK1, MND1, TEX35, HBS1L, FRG2B, AKR1B15, TMEM59L, OR52L1, FMNL3, PTPRCAP, SPRR4, ELMO2, PHF1, AP3S1, HDAC5,
DENND4B, FAM217B, TRAPPC13, HNRNPA3, PLA2G2F, TMEM144, B3GAT2, PXK, LRRC70, TRIM49B, ZNF491, BPNT1, NOVA2, SOCS4, MMEL1, OR5B12, BICDL1, UNC45A, ZFP82, ADD2, COL5A2, FADS6, IL7R, KCNB1, ZNF273,
BRSK2, CD164L2, CIMAP3, TRPC3, SCCPDH, OR2T5, DXO, PARD3B, KISS1, BRINP2, DYDC1, COP1, CHP2, OR2B2, ADH5, FOXE1, TUBA3C, CCDC93, MFAP3, BAAT, IL20RA, SSX5, ZSWIM2, TSLP, PGR,
KCTD1, HFM1, ZBTB43, PDS5A, DIAPH3, WASF2, GPR31, SHB, OR5B17, TGM3, REEP5, MYO7B, ITGA7, POU5F2, HOXD4, ZNF679, STK11IP, AQP2, CPN1, OR10K1, FBXO36, EIF4EBP2, RAC3, IL23R, SYNE3,
OR4K14, PCDH15, GP2, TTC33, RSRC1, OGFOD1, IL17RA, PDCL2, GOLGA8N, FBLN2, MANEA, PCED1B, STAC2, LDHA, GCNT2, CYSRT1, ADGRE1, H3-5, SEC24A, ABRACL, RNF2, LAP3, CNPY1, SLFN12L, PKN2,
ACO1, SLC25A10, DET1, C2orf76, KCNK10, YES1, LAX1, ZDHHC7, COG4, EPB41L4A, COG6, VPS29, OR6C70, SPINK6, MIDN, OR4F6, MYL7, SCN5A, DLGAP2, PTGFR, ECH1, OR1L1, AKR1B10, VIP, ENTPD8,
PDIA3, ZNF468, QTGAL, OR2H1, NTNG2, SLC35F3, NAGPA, COL11A2, TMED5, BTN3A3, C8A, B3GAT1, BRK1, DMRTA2, ZNF496

Link: https://depmap.org/portal/cell_line/ACH-000420
